GO Biological Process Annotations
Organism: Homo sapiens
Source: Harmonizome
curated annotations of genes with biological processes

## regulation of early endosome to recycling endosome transport
Any process that modulates the frequency, rate or extent of early endosome to recycling endosome transport. (Gene Ontology, GO_1902954)
Genes: DNAJC13, SORL1

## negative regulation of t cell activation via t cell receptor contact with antigen bound to mhc molecule on antigen presenting cell
Any process that stops, prevents or reduces the frequency, rate or extent of T cell activation via T cell receptor contact with antigen bound to MHC molecule on antigen presenting cell. (Gene Ontology, GO_2001189)
Genes: LGALS3, LILRB1

## myoblast differentiation involved in skeletal muscle regeneration
The process in which a relatively unspecialized satellite cell acquires specialized features of a myoblast. This occurs as part of skeletal muscle regeneration. A myoblast is a mononucleate cell type that, by fusion with other myoblasts, gives rise to the myotubes that eventually develop into skeletal muscle fibers. (Gene Ontology, GO_0014835)
Genes: DICER1, MAPK14, WNT10B

## modulation of apoptotic process in other organism
A process in which an organism modulates the frequency, rate or extent of apoptosis in a second organism. (Gene Ontology, GO_0044532)
Genes: BAD, BCL2L1, BCL2L11, SERPINB9

## positive regulation of voltage-gated potassium channel activity
Genes: AKAP6, NOS1AP, NPPA, RNF207

## establishment or maintenance of cytoskeleton polarity
Any cellular process that results in the specification, formation or maintenance of polarized cytoskeletal structures. (Gene Ontology, GO_0030952)
Genes: AQP1, CKAP5, KIF2C, LMNA, NCKAP1

## positive regulation by symbiont of host defense response
Any process in which an organism activates, maintains or increases the frequency, rate or extent of the defense response of the host organism. The host is defined as the larger of the organisms involved in a symbiotic interaction. (Gene Ontology, GO_0052509)
Genes: SLC25A6, TGFB1, TLR2

## evasion or tolerance of host immune response
Any process, either active or passive, by which an organism avoids the effects of the host organism's immune response. The host is defined as the larger of the organisms involved in a symbiotic interaction. (Gene Ontology, GO_0020012)
Genes: EIF2AK2

## positive regulation of fractalkine production
Any process that activates or increases the frequency, rate, or extent of fractalkine production. (Gene Ontology, GO_0032724)
Genes: AZU1

## positive regulation of optic nerve formation
Any process that activates or increases the frequency, rate or extent of optic nerve formation. (Gene Ontology, GO_2000597)
Genes: PAX2

## regulation of stat protein import into nucleus
Any process that modulates the frequency, rate or extent of STAT protein import into nucleus. (Gene Ontology, GO_2000364)
Genes: ERBB4, IL6, LEP

## negative regulation of cell growth involved in cardiac muscle cell development
Any process that decreases the rate, frequency, or extent of the growth of a cardiac muscle cell, where growth contributes to the progression of the cell over time from its initial formation to its mature state. (Gene Ontology, GO_0061052)
Genes: CAV3, GSK3A, PI16

## nuclear matrix anchoring at nuclear membrane
The process in which the nuclear matrix, the dense fibrillar network lying on the inner side of the nuclear membrane, is directly or indirectly linked to the nuclear membrane. (Gene Ontology, GO_0090292)
Genes: SUN1, SUN2, SYNE1

## positive regulation of sodium ion export
Any process that activates or increases the frequency, rate or extent of sodium ion export. (Gene Ontology, GO_1903275)
Genes: ATP1B1, ATP1B2, ATP1B3, FXYD1

## photoreceptor cell outer segment organization
A process that is carried out at the cellular level and results in the assembly, arrangement of constituent parts, or disassembly of the outer segment of a photoreceptor cell, a sensory cell that reacts to the presence of light. The outer segment of the photoreceptor cell contains the light-absorbing materials. (Gene Ontology, GO_0035845)
Genes: AHI1, IFT20, NPHP1, NPHP4, RP1, TOPORS

## regulation of mrna stability involved in response to stress
Any process that modulates the propensity of mRNA molecules to degradation that is part of a change in state or activity of a cell as a result of an exogenous disturbance. (Gene Ontology, GO_0010610)
Genes: IGF2BP1

## positive regulation by symbiont of host apoptotic process
Any process in which an organism activates, maintains or increases the frequency, rate or extent of programmed cell death in the host, where programmed cell death proceeds by apoptosis. The host is defined as the larger of the organisms involved in a symbiotic interaction. (Gene Ontology, GO_0052151)
Genes: BAD, BCL2L11

## vascular endothelial growth factor receptor-2 signaling pathway
Any series of molecular signals initiated by the binding of an extracellular ligand to a vascular endothelial growth factor receptor-2 (VEGFR-2) located on the surface of the receiving cell, and ending with regulation of a downstream cellular process, e.g. transcription. (Gene Ontology, GO_0036324)
Genes: DAB2IP, PDCD6

## negative regulation of cysteine-type endopeptidase activity involved in apoptotic signaling pathway
Any process that stops, prevents or reduces the frequency, rate or extent of cysteine-type endopeptidase activity involved in apoptotic signaling pathway. (Gene Ontology, GO_2001268)
Genes: MMP9, NLE1, PARK7, PLAUR

## negative regulation of cargo loading into copii-coated vesicle
Any process that stops, prevents or reduces the frequency, rate or extent of cargo loading into a COPII-coated vesicle. (Gene Ontology, GO_1901303)
Genes: INSIG1, SAR1A

## positive regulation of mediator complex assembly
Any process that activates or increases the frequency, rate or extent of mediator complex assembly. (Gene Ontology, GO_2001178)
Genes: MED25

## positive regulation of hair follicle cell proliferation
Any process that activates or increases the rate or extent of hair follicle cell proliferation. (Gene Ontology, GO_0071338)
Genes: CDC42, FGF10

## positive regulation of renin secretion into blood stream
Any process that activates or increases the frequency, rate or extent of renin secretion into blood stream. (Gene Ontology, GO_1900135)
Genes: ADRB1, F2RL1, OR51E2

## positive regulation of dopamine uptake involved in synaptic transmission
Any process that activates or increases the frequency, rate or extent of the directed movement of dopamine into a cell. (Gene Ontology, GO_0051586)
Genes: DRD2, DRD4, ASPNAT, RAB3B

## positive regulation of natural killer cell chemotaxis
Any process that activates or increases the frequency, rate or extent of natural killer cell chemotaxis. (Gene Ontology, GO_2000503)
Genes: CCL3, CCL5, CCL7, XCL1

## cellular phosphate ion homeostasis
Any process involved in the maintenance of an internal steady state of phosphate ions at the level of a cell. (Gene Ontology, GO_0030643)
Genes: ENPP1, FGF23, GCM2, SLC34A2, SLC34A3, NHERF1

## positive regulation of type iii interferon production
Any process that activates or increases the frequency, rate, or extent of type III interferon production. Interferon lambda is the only member of the type III interferon found so far. (Gene Ontology, GO_0034346)
Genes: TLR3

## bmp signaling pathway involved in spinal cord dorsal/ventral patterning
A series of molecular signals initiated by the binding of a member of the BMP (bone morphogenetic protein) family to a receptor on the surface of a target cell, which contributes to the spatial identity of regions along the dorsal-ventral axis of the spinal cord. (Gene Ontology, GO_0021919)
Genes: CHRD

## positive regulation of oxidative stress-induced neuron death
Any process that activates or increases the frequency, rate or extent of oxidative stress-induced neuron death. (Gene Ontology, GO_1903223)
Genes: FBXW7, MCL1, PRKN

## negative regulation of planar cell polarity pathway involved in cardiac right atrium morphogenesis
Any process that stops, prevents, or reduces the frequency, rate or extent of planar cell polarity pathway involved in cardiac right atrium morphogenesis. (Gene Ontology, GO_2000162)
Genes: LRP6

